Transcription factor: ZBTB38 (zinc finger and BTB domain containing 38)
Species: Homo sapiens
Database: ChEA3 tissue library, hematopoietic
Content: genes co-expressed with the factor in samples of this tissue

Co-expressed genes (300):
NLRP7, SCNN1B, UGT2B17, IGLC1, UBE2QL1, AC093063.2, IGLV2-14, IGLV3-7, ITGB7, RP11-407A16.1, RP4-668E10.2, IGLV2-11, PCP4, BHLHA15, IGLL5, MAL2, TXNDC5, SDC1, ASPA, IAPP, NCOA4, ERN1, XKRYP3, OR4C6, MORF4L1P5,
PARM1, JCHAIN, SLC15A1, TNFRSF17, OR7E102P, AC011816.1, RPL37P21, GARIN3P1, NMNAT1P2, DEFB136, RP11-1148O4.1, RP11-483E23.5, TOMM20P3, KRTAP4-9, CTC-394G3.1, SRD5A1P1, RP11-529J17.3, MREGP1, RP11-647P12.2, WFDC6, TRAV7, RP11-313I2.10, RP11-214J9.1, RP11-265D19.7, OR1AA1P,
MAT2B, FLYWCH1P1, RP13-177J6.4, AP000445.2, PRAMEF35P, SMAGP, WIPI1, AMTN, ANO3, C2orf69P2, RPS26P49, RP11-216P16.6, RBMY3AP, OR6C2, PTH, SEPTIN10, HSD17B1, LHX8, SLAMF7, RP11-369K17.2, RP11-537H15.4, OR1E1, RP11-85D18.1, SHF, PLXNB3,
IZUMO2, PKP2, RPL12P41, RP11-529A4.10, OR52X1P, ZNF736P4Y, TNFRSF13B, QPCT, RP11-113K21.3, APLP1, CD28, RP11-534P19.1, TRIM43, DEFB107B, RP11-757C15.4, FDCSP, DEFB107A, LEFTY2, ABITRAM, SKP1P3, ITGA8, RBMY1F, RP11-291O7.1, USP9YP4, TJP1,
RP11-1082I11.2, WSCD1, RP11-411B10.5, PERP, RP11-757F18.3, CXXC4, RP5-901A4.4, FNTA, ERBB2, OFD1P18Y, CTD-2085J24.5, RP11-40B20.1, THEMIS, TRMT9B, KIAA1217, RP11-702F3.2, MAGEB18, NQO1, ISCA1P4, RP11-32B5.4, GJB2, RP11-267J23.4, RP5-981L23.2, NCKAP1, CYB5R2,
KCNN3, CALU, PAX1, RTKN2, RP11-395C3.1, CLCN5, FEZ1, RP1-151B14.9, RGSL1, MIPOL1, PNLIPRP1, NXPE3, PIM2, POU2AF1, LCE1B, FGF2, TRAM2, OR3A3, CCDC90B, HOXD12, B3GALT4, NKPD1, RP11-446H18.1, MARK2P11, MTCL2,
TMPRSS15, GRB7, CCDC110, RPL35P9, LRAT, PTP4A1P1, SLIT3, CCL16, GPRC5D, UBE2V1P2, RPL39P18, RP5-874C20.7, AP3B2, OR7E25P, DAW1, LINC02914, UGT2B29P, PLEKHM3, RP11-123G9.1, PSPN, SEC11C, ARB2BP, CYP2C19, RP5-1063M23.3, ZNF767P,
EPHX4, RMDN1, MEI4, ELOVL4, RP11-123J14.4, SGCE, ZNF736P2Y, IGHVII-30-43, LCE1E, IKZF5, MAGEA1, RP11-536C10.3, IGHV3-35, IKZF3, VOPP1, TRAPPC3L, RINL, RP11-340C20.3, PCED1CP, RPL17P2, ZFR2, CDADC1, RP11-753C18.8, OR2Y1, GEMIN6,
TPK1, ATP10B, HOMER1, KLK8, AMPD1, RPL35P3, ZNF621, IGLJ5, CFAP298, RP11-402P6.9, TMTC1, AC093084.1, MCC, ALDH1L2, MTND4LP20, RP11-557J10.3, RP13-77O11.12, GRHL3, ACTRT2, VN1R28P, RP11-448K10.1, CRYZP2, IGHV3-25, RP11-21I4.3, OR8D2,
KRTAP10-13P, LARP7P4, RPS28P1, RP11-366M4.18, ADAD1P2, KIF6, RCC2P1, FTLP19, RP11-113C12.4, SOAT2, MET, SLC9A4, RP11-710E1.1, SRARP, ZDBF2, OR5BN2P, RP11-707M1.9, OR2S2, HOXD11, RP11-744O11.2, BDP1P, NWD1, FKBP11, OSMR, CTB-10G5.1,
BARX2, AC096579.13, POU5F1P7, ADIPOQ, IFT22, RBMXP2, TRIP4, EGFR, KRT18P28, COLEC12, SPTLC3, AP001425.14, ITPR3, IGHV3OR16-15, KCNH6, ZNF415, CTD-2315A10.1, IGHGP, RP11-402P6.15, IGHV3OR16-12, RP11-59D5__B.3, GAB2, IGLV2-8, CYP3A5, CTD-2298J14.1,
IGHV3OR16-8, MYL2, IGLC6, IGKV3D-11, RP11-295P22.2, GTF2A1, NDUFB9P1, OR4C11, IGHV3-75, FAM228B, IGHV3-63, DUSP6, ARL10, CADM1, IGLV2-23, IGHV1-46, CHAC1, RP11-546B8.6, RP11-551L14.4, CDS1, EFCAB3, ZBTB8B, AOX1, IGLC7, NLRP3P1
